# lobeline

Organism: Homo sapiens
Source: DSigDB
Evidence: PubChem bioassay activity

Targets (3):
- DRD3 (dopamine receptor D3)
- PTBP1 (polypyrimidine tract binding protein 1)
- TDP1 (tyrosyl-DNA phosphodiesterase 1): Potency 20.5962 uM; Potency 23.715 uM
